Organism: Homo sapiens
Source: DISEASES (Jensen lab), knowledge channel; confidence from 1 to 5

Genes annotated directly (2):
- ASS1 (argininosuccinate synthase 1): confidence 5, MedlinePlus
- SLC25A13 (solute carrier family 25 member 13): confidence 5, MedlinePlus

Term: citrullinemia
An inherited urea cycle disorder that involves the accumulation of ammonia and other toxic substances in the blood.
Identifier: DOID:9273
Synonyms: argininosuccinic acid synthase deficiency disease; argininosuccinic acid synthetase deficiency; Argininosuccinic Acid Synthetase Deficiency, Complete; Argininosuccinic Acid Synthetase Deficiency Disease; argininosuccinic acid synthetase deficiency disease, partial; argininosuccinic acid synthetase deficiency, partial
Parent terms: is a urea cycle disorder
